pulmonary sarcoidosis
Rattus norvegicus, Rat Genome Database disease ontology annotations

A sarcoidosis that is characterized by noncaseating granulomatous infiltration of the lungs and supporting lymph nodes, bilateral hilar adenopathy, and pulmonary issues, has symptom shortness of breath, fatigue, wheezing, and chronic cough, and develops_from a type IV hypersensitivity reaction.

Identifier: DOID:13406
Synonyms: lung sarcoidosis
Parent terms: is a sarcoidosis; is a interstitial lung disease
Evidence codes: ISO sequence orthology

Genes annotated directly (42):
- Abo (ABO, alpha 1-3-N-acetylgalactosaminyltransferase and alpha 1-3-galactosyltransferase): severity, ISO PMID:9036208
- Ada (adenosine deaminase): ISO PMID:10410539
- Bdnf (brain-derived neurotrophic factor): ISO PMID:16315781
- C3 (complement C3): ISO PMID:18069416
- Ccl19 (C-C motif chemokine ligand 19): ISO PMID:12626344
- Ccl5 (C-C motif chemokine ligand 5): ISO PMID:10384061
- Ccr5 (C-C motif chemokine receptor 5): ISO PMID:19679608 | disease progression, ISO PMID:11790661
- Ccr7 (C-C motif chemokine receptor 7): ISO PMID:12626344
- Cftr (CF transmembrane conductance regulator): ISO PMID:20722470
- Chi3l1 (chitinase 3 like 1): ISO PMID:15763444
- Crp (C-reactive protein): severity, ISO PMID:21086905
- Cxcl10 (C-X-C motif chemokine ligand 10): ISO PMID:17550373; ISO PMID:9834133
- Cxcl11 (C-X-C motif chemokine ligand 11): ISO PMID:17550373
- Cxcl6 (C-X-C motif chemokine ligand 6): disease progression, ISO PMID:17052298
- Cxcl9 (C-X-C motif chemokine ligand 9): ISO PMID:17550373
- Cxcr3 (C-X-C motif chemokine receptor 3): ISO PMID:9834133
- Defb1 (defensin beta 1): ISO PMID:17000097
- Defb4 (defensin beta 4): ISO PMID:17000097
- Defb5 (defensin beta 5): ISO PMID:17000097
- Egr1 (early growth response 1): ISO PMID:16933469
- Gc (vitamin D binding protein): ISO PMID:27566455
- Hmox1 (heme oxygenase 1): ISO PMID:19453654
- Il15 (interleukin 15): ISO PMID:11742275
- Il18 (interleukin 18): ISO PMID:11174201; ISO PMID:16734560
- Il18r1 (interleukin 18 receptor 1): severity, ISO PMID:14641797
- Il1rn (interleukin 1 receptor antagonist): ISO PMID:8239179
- Lta (lymphotoxin alpha): susceptibility, ISO PMID:15713215
- Muc1 (mucin 1, cell surface associated): ISO PMID:14665489
- Ngf (nerve growth factor): ISO PMID:16315781; ISO PMID:21059230
- Nod2 (nucleotide-binding oligomerization domain containing 2): disease progression, ISO PMID:19679608
- Nos2 (nitric oxide synthase 2): ISO PMID:11789718
- Nr3c1 (nuclear receptor subfamily 3, group C, member 1): ISO PMID:2255800
- Ntf3 (neurotrophin 3): ISO PMID:16315781 | disease progression, ISO PMID:21059230
- Ntrk1 (neurotrophic receptor tyrosine kinase 1): ISO PMID:16315781
- RT1-Db1 (RT1 class II, locus Db1): severity, ISO PMID:15881283 | susceptibility, ISO PMID:15881283
- Sftpa1 (surfactant protein A1): ISO PMID:10543276
- Tgfb1 (transforming growth factor, beta 1): severity, ISO PMID:17785866
- Tlr2 (toll-like receptor 2): ISO PMID:20813038; ISO PMID:23668840 | treatment, ISO PMID:22878868
- Tnc (tenascin C): ISO PMID:9780295
- Tnf (tumor necrosis factor): ISO PMID:15653992; ISO PMID:20070603
- Tnfrsf1b (TNF receptor superfamily member 1B): ISO PMID:21508170
- Vip (vasoactive intestinal peptide): ISO PMID:20442436

Shown not to apply (1):
- Cyba (cytochrome b-245 alpha chain): no association, ISO PMID:16608528
